Organism: Homo sapiens
Source: ChEA3 tissue library, lymphatic
Content: genes co-expressed with the factor in samples of this tissue

Co-expressed genes (300):
MAPRE1P3, IMPA2, SYP, PDCL2P1, PBX1, RP11-425D10.1, PICK1, OR51P1P, UBE4B, C14orf132, LONRF2, LMTK2, SNX30, MTATP6P31, MTATP6P9, CRIPTOP6, OR14J1, CYP4A27P, MRPL35P1, OR7D1P, CTB-31C7.3, CTB-95B16.1, OR4A50P, XXBAC-BPG13B8.11, VN1R68P,
RP1-300I2.3, OR10C1, OR5D17P, OR9G3P, FXNP1, RP11-19P22.6, RP11-468N14.11, AC023347.2, RP11-468N14.12, AC005178.1, KLHL2P1, RP11-360A9.3, CYP51A1P2, ZNF177, RP11-468N14.6, GNG10P1, SPECC1, CBX1P5, NDUFA5P9, OR6C69P, KRTAP19-9P, CTD-3051L14.14, AC139712.1, FRG2HP, SORT1,
TMEM170B, FPR2, GCA, FAM184B, RPS26P30, RP1-81D8.5, UBAP2, RNF150, YIPF6, RP11-552J9.1, RP11-100N3.2, KB-1582A10.2, MTND6P25, RP11-402P6.6, RP11-154D9.1, PCDHB11, OR7E116P, RARB, OR2W1, GNRHR2, OR7E5P, OR2N1P, BNIP3P34, HSPD1P21, RP11-281B1.2,
ZMYM2, PLCE1P1, MTND6P20, EVI5, RP11-17M15.4, EIF4A1P5, MTCO3P8, EIF4A2, OR5I1, RP11-182E14.1, AP3S2, AC019185.3, ATP6V0E1P4, ARHGEF34P, RP11-463C8.5, RP11-529A4.16, IBA57, WBP1, RP11-212P7.1, DNM3, RP11-14N4.1, TENM4, RP11-927P21.6, OR2J4P, SOX6,
MTND6P2, OR5AZ1P, PABPC1P6, CCAR1, ESYT3, RP3-416J7.1, RP11-102D18.1, ELAVL2, GNL3, AC000111.4, REM2, AC069368.3, ROR2, UBAP2L, RP11-703I16.2, CCDC178, AF196972.10, RP11-62L10.1, MTND6P17, ARHGAP35, PCDHB3, FRG2FP, MTCO1P47, MTCO1P9, RP11-680G24.4,
KCNMA1, RP11-514O12.4, ZBTB39, NEXMIF, MTND6P16, RP11-386D6.3, RP11-338I24.1, LPCAT2, IGHVIII-26-1, NDUFB2P1, RP11-170L3.6, PLBD1, AC010967.1, RP11-710N8.3, SPATA6, RP11-280K24.6, FZD3, MTCYBP10, RP13-644M16.1, SMR3A, RPL12P40, RP11-401G5.1, MTCO1P49, RP11-576N17.6, TUBB4BP6,
E2F6P4, SPPL2B, HMGN2P26, PDIA3P1, SDR42E1P2, RP3-399J4.1, ZNF470, IGHD3-10, RP11-93O17.2, HINT3, RAB3D, RRAGD, SLC30A8, RP5-877J2.1, SAMD4B, TMEM107, AL031601.4, CDH23, GAS7, C6orf132, FCGR2A, DUTP4, RYR2, CNGA1, AC007064.25,
TAF1D, ZNF516, EFL1P1, SIAE, NOP58, RP11-472F19.1, RP11-79M21.3, RP11-126O22.3, KREMEN1, RP1-76C18.1, ARHGAP12, RP11-316M21.9, MRPS33P3, HGF, PILRA, IGKV2D-38, RP11-404J24.1, KRTAP11-1, MTND4P5, RP1-90J4.3, OR9G9, PRELID3A, THNSL2, RBMX, ESRP1,
RP11-683L23.6, IGKV2D-36, MYRIP, AC002075.3, ZNF736, MTCO3P7, TTC39A, PGR, ABHD12B, SNRPGP20, MIGA1, GUCY1A2, TAF9BP1, OR7E89P, CELSR2, HMGB3P16, RP11-112L18.1, IGHD2-8, CDH6, RP11-296L22.7, RP4-775C13.3, CYP4A44P, FTLP19, SNHG32, MTCO3P18,
GALK2, AC079395.1, RP11-98H4.1, PIAS2, UNC80, CCNL1, OR2AT2P, IGKV1D-32, MTND5P30, LARP7P4, IGF1R, RP11-510M2.4, MTND5P35, MRPS36P3, GALNT17, NOP56, KB-1433G4.1, RP11-745K9.2, RP1-37N7.6, RP11-384D10.1, SH3PXD2A, MRPL32P1, SHF, KCNC4, C3orf70,
C1orf210, MERTK, MEGF8, OR2H1, AGBL3, MCUR1, RP11-843B15.3, ST6GALNAC5, RP11-740D6.3, GNPTAB, RP11-19P22.10, AC004004.2, DEPTOR, AC018892.8, RP11-14I2.2, C1orf52, COL9A1, ELMOD1, COX7C, SHANK2, MTND4LP21, AC016696.1, OLFM1, ATRNL1, MAB21L1,
MTCYBP5, TRIM64FP, CCDC125, DEFB116, AC009487.6, SDAD1P3, AKR1B1P8, OR4K12P, SPANXN4, CST9LP2, SEMA5A, AP000435.3, ADGRE1, ATP5MC3, HSPE1P24, PDE4C, EMC3-AS1, CTD-2026D23.1, RP11-15J23.1, RPL17, GLYCAM1, OR12D3, RP11-44K6.5, FANCC, RP11-310E22.6

Transcription factor: ARNT2 (aryl hydrocarbon receptor nuclear translocator 2)
